GO term: positive regulation of gap junction assembly
Species: Mus musculus
Database: Gene Ontology annotations
Description: Any process that activates or increases the frequency, rate or extent of gap junction assembly.
Identifier: GO:1903598
Synonyms: up regulation of gap junction assembly; up-regulation of gap junction assembly; upregulation of gap junction assembly
Parent terms: is a positive regulation of cell junction assembly; is a regulation of gap junction assembly
Regulates: positively regulates gap junction assembly
Aspect: biological process
Evidence codes: IEA electronic annotation; IMP mutant phenotype; ISO sequence orthology

Genes annotated directly (7):
- Tbx5 (T-box 5): involved in, IMP (occurs in His-Purkinje system; causally upstream of bundle of His cell to Purkinje myocyte communication by electrical coupling; occurs in left bundle branch; causally upstream of bundle of His cell to Purkinje myocyte communication by electrical coupling; occurs in right bundle branch) PMID:22728936
- Agt (angiotensinogen): involved in, ISO
- Ace2 (angiotensin converting enzyme 2): involved in, IEA; ISO
- Cav1 (caveolin 1, caveolae protein): involved in, IMP (occurs in heart left ventricle; occurs in cardiac muscle cell) PMID:25017399
- Irx3 (Iroquois related homeobox 3): involved in, IMP (occurs in His-Purkinje system; causally upstream of regulation of cell communication by electrical coupling involved in cardiac conduction) PMID:21825130; IMP (occurs in His-Purkinje system) PMID:26786475
- Hopx (HOP homeobox): involved in, IMP PMID:15790958
- Cntnap2 (contactin associated protein-like 2): involved in, ISO
